# Hematopoietic Stem Cells

Organism: Mus musculus
Source: miEAA, miRWalk Organs mature

microRNAs (4):
mmu-let-7a-5p mmu-miR-125b-5p mmu-miR-126a-3p mmu-miR-145a-5p
